Idiopathic Generalized Epilepsy
Mus musculus, Alliance of Genome Resources disease annotations

This s a type of epilepsy where seizures originate from both sides of the brain simultaneously, with no identifiable structural abnormality. It is characterized by generalized seizures, including absence, myoclonic, and generalized tonic-clonic seizures. IGE is often considered genetic, with a predisposition to seizures due to genetic factors.

Identifier: DOID:9009315
Synonyms: EIG; genetic generalized epilepsy; primary generalized epilepsy
Parent terms: is a generalized epilepsy
Child terms with annotated genes: generalized epilepsy with febrile seizures plus (16); myoclonic-atonic epilepsy (10); idiopathic generalized epilepsy 20 (1)
Evidence codes: IEA electronic annotation; TAS traceable author statement

Associated genes (12):
- Cacna1a (calcium channel, voltage-dependent, P/Q type, alpha 1A subunit): implicated via orthology, IEA based on CACNA1A (Hsa)
- Cacnb4 (calcium channel, voltage-dependent, beta 4 subunit): implicated via orthology, IEA based on CACNB4 (Hsa)
- Casr (calcium-sensing receptor): implicated via orthology, IEA based on CASR (Hsa)
- Dnm1 (dynamin 1): implicated, TAS PMID:27363778; TAS (Dnm1<Ftfl>) PMID:20700442
- Gabra1 (gamma-aminobutyric acid type A receptor subunit alpha 1): implicated, TAS (Gabra1<tm1.1Geh>) PMID:22812724; TAS (Gabra1<tm1.1Geh>) PMID:26054439; TAS (Gabra1<tm1.1Mjga>) PMID:26054439
- Hcn4 (hyperpolarization-activated, cyclic nucleotide-gated K+ 4): implicated via orthology, IEA based on HCN4 (Hsa)
- Kcnma1 (potassium large conductance calcium-activated channel, subfamily M, alpha member 1): implicated via orthology, IEA based on KCNMA1 (Hsa)
- Napa (N-ethylmaleimide sensitive fusion protein attachment protein alpha): implicated via orthology, IEA based on Napa (Rno)
- Rorb (RAR-related orphan receptor beta): implicated via orthology, IEA based on RORB (Hsa)
- Slc12a5 (solute carrier family 12, member 5): implicated via orthology, IEA based on SLC12A5 (Hsa)
- Slc2a1 (solute carrier family 2 (facilitated glucose transporter), member 1): implicated via orthology, IEA based on SLC2A1 (Hsa)
- Usp25 (ubiquitin specific peptidase 25): implicated via orthology, IEA based on USP25 (Hsa)

Further genes annotated to more specific terms (27):
Chd2 Fmr1 Gabrd Gabrg2 Hcn1 Robo1 Robo2 Robo3 Scn10a Scn11a Scn1a Scn1b Scn2a Scn3a Scn4a Scn5a Scn7a Scn8a Scn9a Slc25a10 Slc32a1 Slc6a1 Stx1b Tbc1d24 Vars1
Vars2 Zfhx3
